Organism: Mus musculus
Source: CellMarker 2.0
Tissue: Prostate
Condition: Prostate Cancer

Marker genes (5):
- Alcam (activated leukocyte cell adhesion molecule): reported as CD166; experiment (PMID 22880034)
- Cd44 (CD44 antigen): experiment (PMID 31138311)
- Nanog (Nanog homeobox): experiment (PMID 31138311)
- Prom1 (prominin 1): reported as CD133; experiment (PMID 31138311)
- Sox2 (SRY (sex determining region Y)-box 2): experiment (PMID 31138311)

Cell type: Cancer stem cell, Prostate, Prostate Cancer
Papers: Identification of CD166 as a surface marker for enriching prostate stem/progenitor and cancer initiating cells. PloS one 2012 (PMID 22880034) | BTF3 sustains cancer stem-like phenotype of prostate cancer via stabilization of BMI1. Journal of experimental & clinical cancer research : CR 2019 (PMID 31138311)
